# MP_ABNORMAL_PEYER_S_PATCH_T_CELL_AREA_MORPHOLOGY

Organism: Mus musculus
Source: MSigDB 2026.2.Mm, Mammalian Phenotype Ontology

any structural anomaly of the Peyer's patch area normally occupied by T lymphocytes

Members (8):
- Nfkb2 (nuclear factor of kappa light polypeptide gene enhancer in B cells 2, p49/p100)
- Ccr7 (C-C motif chemokine receptor 7)
- Bcl3 (B cell leukemia/lymphoma 3)
- Stk4 (serine/threonine kinase 4)
- Wipf1 (WAS/WASL interacting protein family, member 1)
- Nfkb1 (nuclear factor of kappa light polypeptide gene enhancer in B cells 1, p105)
- Ccr6 (C-C motif chemokine receptor 6)
- Tnf (tumor necrosis factor)

Exact source: MP:0002392
